toxin resistance: decreased (part 2 of 8)
Saccharomyces cerevisiae S288C, Saccharomyces Genome Database phenotype annotations

The level of resistance to toxins, poisonous compounds that are produced by cells or organisms.

Child terms with annotated genes: toxin resistance: decreased (alamethicin F50) (26); toxin resistance: decreased (Ala-Eth) (53); toxin resistance: decreased (trichothecin) (120)

Genes whose perturbation gives this phenotype, continued:
- ZRG8: null, systematic mutation set, Aβ42, decreased resistance to the toxicity of Aβ42, a 42 AA aggregate prone proteolytic product of the hum PMID:32054832
- SRB8: null, homozygous diploid, competitive growth, MUC7 12-mer RKSYKCLHKRCR; cationic antimicrobial peptide derived from human salivary mucin PMID:19596888; null, homozygous diploid, systematic mutation set, cathelicidin KR20, a derivative of a human cationic antimicr PMID:23208710; null, systematic mutation set, Aβ42, decreased resistance to the toxicity of Aβ42, a 42 AA aggregate prone proteolytic product of the hum PMID:32054832
- MET8: overexpression, systematic mutation set, α-synuclein, overexpression enhances toxicity of α-syn PMID:28131822
- RTR1: null, homozygous diploid, systematic mutation set, histatin 12-mer, a derivative of a human cationic antimicrob PMID:23208710
- YCF1: null, systematic mutation set, Aβ42, decreased resistance to the toxicity of Aβ42, a 42 AA aggregate prone proteolytic product of the hum PMID:32054832
- SPC1: null, systematic mutation set, Aβ42, decreased resistance to the toxicity of Aβ42, a 42 AA aggregate prone proteolytic product of the hum PMID:32054832
- THS1: null, heterozygous diploid, systematic mutation set, MUC7 12-mer, a derivative of a human cationic antimicrobial  PMID:23208710; null, heterozygous diploid, systematic mutation set, histatin 12-mer, a derivative of a human cationic antimicrob PMID:23208710
- RAD50: null, homozygous diploid, systematic mutation set, K. lactis zymocin; complete growth inhibition on exposure to 66% zymocin PMID:19503795
- IPL1: conditional, systematic mutation set, permissive temperature (22°C) | Aβ42, decreased resistance to the toxicity of Aβ42, a 42 AA aggregate prone proteolytic product of the hum PMID:32054832
- SOD2: null, classical genetics, alpha-synuclein PMID:14657499; null, systematic mutation set, alpha-synuclein PMID:14657499
- AIM46: null, systematic mutation set, alpha-synuclein PMID:14657499
- PAL2 (Pal2p): null, systematic mutation set, Aβ42, decreased resistance to the toxicity of Aβ42, a 42 AA aggregate prone proteolytic product of the hum PMID:32054832
- IMP4: null, heterozygous diploid, systematic mutation set, MUC7 12-mer, a derivative of a human cationic antimicrobial  PMID:23208710; null, heterozygous diploid, systematic mutation set, histatin 12-mer, a derivative of a human cationic antimicrob PMID:23208710; null, heterozygous diploid, systematic mutation set, lactoferricin amino acids 1-11, a derivative of a human cati PMID:23208710
- MIP1: null, homozygous diploid, systematic mutation set, K. lactis zymocin; complete growth inhibition on exposure to 66% zymocin PMID:19503795
- PMT6: null, systematic mutation set, α-synuclein, nonessential gene that, when deleted, leads to extreme sensitivity to low levels of α-syn that would PMID:28131822
- TRM82: null, systematic mutation set, α-synuclein, nonessential gene that, when deleted, leads to extreme sensitivity to low levels of α-syn that would PMID:28131822
- NUP53: null, systematic mutation set, alpha-synuclein PMID:14657499
- HIR1: null, systematic mutation set, Aβ42, decreased resistance to the toxicity of Aβ42, a 42 AA aggregate prone proteolytic product of the hum PMID:32054832
- COX14 (Cox14p): null, homozygous diploid, systematic mutation set, K. lactis zymocin; complete growth inhibition on exposure to 66% zymocin PMID:19503795
- NHP10: null, homozygous diploid, systematic mutation set, cathelicidin KR20, a derivative of a human cationic antimicr PMID:23208710; null, systematic mutation set, Aβ42, decreased resistance to the toxicity of Aβ42, a 42 AA aggregate prone proteolytic product of the hum PMID:32054832
- SPC98: null, heterozygous diploid, systematic mutation set, MUC7 12-mer, a derivative of a human cationic antimicrobial  PMID:23208710; null, heterozygous diploid, systematic mutation set, histatin 12-mer, a derivative of a human cationic antimicrob PMID:23208710
- GET2: null, systematic mutation set, Aβ42, decreased resistance to the toxicity of Aβ42, a 42 AA aggregate prone proteolytic product of the hum PMID:32054832
- DHH1: null, homozygous diploid, systematic mutation set, K. lactis zymocin; complete growth inhibition on exposure to 33% zymocin PMID:19503795; null, classical genetics, increased proteotoxicity in the null mutant of DHH1, a gene that encodes a regulator of p-body assem PMID:42187823
- CLD1: null, systematic mutation set, α-synuclein, nonessential gene that, when deleted, leads to extreme sensitivity to low levels of α-syn that would PMID:28131822
- ATG8: null, classical genetics, growth in presence of expressed aggregation prone Htt-96Q huntingtin variant PMID:25042851; null, classical genetics, Aβ42, increased resistance to Aβ42 toxicity, measured as a decrease in the percentage of dead cells or cel PMID:35373908
- FEN2: null, homozygous diploid, systematic mutation set, K. lactis zymocin; complete growth inhibition on exposure to 66% zymocin PMID:19503795; null, homozygous diploid, systematic mutation set, MUC7 12-mer, a derivative of a human cationic antimicrobial  PMID:23208710; null, homozygous diploid, systematic mutation set, cathelicidin KR20, a derivative of a human cationic antimicr PMID:23208710; 2 more
- MTC7: null, homozygous diploid, systematic mutation set, K. lactis zymocin; complete growth inhibition on exposure to 66% zymocin PMID:19503795
- VTH1: null, systematic mutation set, α-synuclein, nonessential gene that, when deleted, leads to extreme sensitivity to low levels of α-syn that would PMID:28131822
- UNG1: null, homozygous diploid, systematic mutation set, cathelicidin KR20, a derivative of a human cationic antimicr PMID:23208710; null, homozygous diploid, systematic mutation set, lactoferricin amino acids 1-11, a derivative of a human cati PMID:23208710
- RPL41A: null, systematic mutation set, alpha-synuclein PMID:14657499
- BMH1: null, systematic mutation set, Aβ42, decreased resistance to the toxicity of Aβ42, a 42 AA aggregate prone proteolytic product of the hum PMID:32054832
- POP2: null, classical genetics, K. lactis zymocin; 45% (v/v) PMID:12242498; null, homozygous diploid, systematic mutation set, K. lactis zymocin; complete growth inhibition on exposure to 33% zymocin PMID:19503795; null, homozygous diploid, competitive growth, MUC7 12-mer RKSYKCLHKRCR; cationic antimicrobial peptide derived from human salivary mucin PMID:19596888; 4 more
- DCV1: null, systematic mutation set, α-synuclein, nonessential gene that, when deleted, leads to extreme sensitivity to low levels of α-syn that would PMID:28131822
- UBP13: null, systematic mutation set, HD53Q; Huntingtin protein, exon1 containing 53 polyglutamine repeats PMID:14657499
- HSP10: conditional, systematic mutation set, permissive temperature (22°C) | Aβ42, decreased resistance to the toxicity of Aβ42, a 42 AA aggregate prone proteolytic product of the hum PMID:32054832
- YJR015W: null, homozygous diploid, systematic mutation set, cathelicidin KR20, a derivative of a human cationic antimicr PMID:23208710; null, homozygous diploid, systematic mutation set, lactoferricin amino acids 1-11, a derivative of a human cati PMID:23208710
- CSG2: null, systematic mutation set, α-synuclein, nonessential gene that, when deleted, leads to extreme sensitivity to low levels of α-syn that would PMID:28131822; null, systematic mutation set, Aβ42, decreased resistance to the toxicity of Aβ42, a 42 AA aggregate prone proteolytic product of the hum PMID:32054832
- AGC1 (citrin): null, systematic mutation set, Aβ42, decreased resistance to the toxicity of Aβ42, a 42 AA aggregate prone proteolytic product of the hum PMID:32054832
- MHT1: repressible, systematic mutation set, TDP-43; human RNA-binding protein that forms inclusions and aggregates in ALS disease models PMID:23104007
- RPS29B: overexpression, systematic mutation set, α-synuclein, overexpression enhances toxicity of α-syn PMID:28131822
- YOR364W: null, homozygous diploid, systematic mutation set, K. lactis zymocin; complete growth inhibition on exposure to 33% zymocin PMID:19503795
- TRP3 (bifunctional anthranilate synthase/indole-3-glycerol-phosphate synthase): null, systematic mutation set, α-synuclein, nonessential gene that, when deleted, leads to extreme sensitivity to low levels of α-syn that would PMID:28131822
- STP22: null, homozygous diploid, competitive growth, MUC7 12-mer RKSYKCLHKRCR; cationic antimicrobial peptide derived from human salivary mucin PMID:19596888; null, homozygous diploid, systematic mutation set, MUC7 12-mer, a derivative of a human cationic antimicrobial  PMID:23208710; null, homozygous diploid, systematic mutation set, cathelicidin KR20, a derivative of a human cationic antimicr PMID:23208710; 2 more
- RPS18B: null, systematic mutation set, α-synuclein, nonessential gene that, when deleted, leads to extreme sensitivity to low levels of α-syn that would PMID:28131822
- RPB9: null, homozygous diploid, systematic mutation set, K. lactis zymocin; complete growth inhibition on exposure to 33% zymocin PMID:19503795
- SEC23: conditional, systematic mutation set, permissive temperature (22°C) | Aβ42, decreased resistance to the toxicity of Aβ42, a 42 AA aggregate prone proteolytic product of the hum PMID:32054832
- RIA1: conditional, systematic mutation set, permissive temperature (22°C) | Aβ42, decreased resistance to the toxicity of Aβ42, a 42 AA aggregate prone proteolytic product of the hum PMID:32054832
- SFP1: null, homozygous diploid, systematic mutation set, K. lactis zymocin; complete growth inhibition on exposure to 33% zymocin PMID:19503795
- PEX34: null, homozygous diploid, systematic mutation set, MUC7 12-mer, a derivative of a human cationic antimicrobial  PMID:23208710; null, homozygous diploid, systematic mutation set, cathelicidin KR20, a derivative of a human cationic antimicr PMID:23208710; null, homozygous diploid, systematic mutation set, histatin 12-mer, a derivative of a human cationic antimicrob PMID:23208710
- IMO32: null, homozygous diploid, systematic mutation set, cathelicidin KR20, a derivative of a human cationic antimicr PMID:23208710
- UTR1: overexpression, systematic mutation set, α-synuclein, overexpression enhances toxicity of α-syn PMID:28131822
- YDR131C: null, homozygous diploid, systematic mutation set, lactoferricin amino acids 1-11, a derivative of a human cati PMID:23208710
- ATG15: null, systematic mutation set, alpha-synuclein PMID:14657499; null, homozygous diploid, competitive growth, MUC7 12-mer RKSYKCLHKRCR; cationic antimicrobial peptide derived from human salivary mucin PMID:19596888; null, homozygous diploid, systematic mutation set, cathelicidin KR20, a derivative of a human cationic antimicr PMID:23208710; 2 more
- ALG2: repressible, systematic mutation set, TDP-43; human RNA-binding protein that forms inclusions and aggregates in ALS disease models PMID:23104007
- HSP30: null, systematic mutation set, alpha-synuclein PMID:14657499
- LDO45: repressible, systematic mutation set, TDP-43; human RNA-binding protein that forms inclusions and aggregates in ALS disease models PMID:23104007
- YGR226C: repressible, systematic mutation set, TDP-43; human RNA-binding protein that forms inclusions and aggregates in ALS disease models PMID:23104007
- HMF1 (putative isoleucine biosynthesis protein HMF1): repressible, systematic mutation set, TDP-43; human RNA-binding protein that forms inclusions and aggregates in ALS disease models PMID:23104007
- RAD1: null, systematic mutation set, Aβ42, decreased resistance to the toxicity of Aβ42, a 42 AA aggregate prone proteolytic product of the hum PMID:32054832
- OPI3: null, classical genetics, alpha-synuclein PMID:14657499; null, systematic mutation set, alpha-synuclein PMID:14657499; conditional, systematic mutation set, permissive temperature (22°C) | Aβ42, decreased resistance to the toxicity of Aβ42, a 42 AA aggregate prone proteolytic product of the hum PMID:32054832
- DUG3: null, homozygous diploid, systematic mutation set, cathelicidin KR20, a derivative of a human cationic antimicr PMID:23208710; null, systematic mutation set, Aβ42, decreased resistance to the toxicity of Aβ42, a 42 AA aggregate prone proteolytic product of the hum PMID:32054832
- UFD1: conditional, classical genetics, permissive temperature (30°C), Htt103Q; Huntingtin protein, exon1 containing 103 polyglutamine repeats PMID:19015277
- BEM4: null, homozygous diploid, systematic mutation set, K. lactis zymocin; complete growth inhibition on exposure to 33% zymocin PMID:19503795; null, systematic mutation set, Aβ42, decreased resistance to the toxicity of Aβ42, a 42 AA aggregate prone proteolytic product of the hum PMID:32054832
- PSY3 (Psy3p): null, systematic mutation set, alpha-synuclein PMID:14657499
- VID22: null, homozygous diploid, systematic mutation set, K. lactis zymocin; complete growth inhibition on exposure to 33% zymocin PMID:19503795
- YDR290W: null, systematic mutation set, α-synuclein, nonessential gene that, when deleted, leads to extreme sensitivity to low levels of α-syn that would PMID:28131822
- RPO41: null, systematic mutation set, Aβ42, decreased resistance to the toxicity of Aβ42, a 42 AA aggregate prone proteolytic product of the hum PMID:32054832
- NAT3: null, classical genetics, alpha-synuclein PMID:18634833
- EPS1: overexpression, systematic mutation set, α-synuclein, overexpression enhances toxicity of α-syn PMID:28131822
- AVT7: null, systematic mutation set, α-synuclein, nonessential gene that, when deleted, leads to extreme sensitivity to low levels of α-syn that would PMID:28131822
- NSE4: conditional, systematic mutation set, permissive temperature (22°C) | Aβ42, decreased resistance to the toxicity of Aβ42, a 42 AA aggregate prone proteolytic product of the hum PMID:32054832
- TDA2: null, homozygous diploid, systematic mutation set, cathelicidin KR20, a derivative of a human cationic antimicr PMID:23208710; null, homozygous diploid, systematic mutation set, histatin 12-mer, a derivative of a human cationic antimicrob PMID:23208710
- YGR122W: null, homozygous diploid, competitive growth, MUC7 12-mer RKSYKCLHKRCR; cationic antimicrobial peptide derived from human salivary mucin PMID:19596888; null, homozygous diploid, systematic mutation set, MUC7 12-mer, a derivative of a human cationic antimicrobial  PMID:23208710; null, homozygous diploid, systematic mutation set, cathelicidin KR20, a derivative of a human cationic antimicr PMID:23208710; 2 more
- NPR1: null, homozygous diploid, competitive growth, MUC7 12-mer RKSYKCLHKRCR; cationic antimicrobial peptide derived from human salivary mucin PMID:19596888; null, homozygous diploid, systematic mutation set, MUC7 12-mer, a derivative of a human cationic antimicrobial  PMID:23208710; null, homozygous diploid, systematic mutation set, cathelicidin KR20, a derivative of a human cationic antimicr PMID:23208710; 2 more
- TOR2: null, heterozygous diploid, systematic mutation set, MUC7 12-mer, a derivative of a human cationic antimicrobial  PMID:23208710; null, heterozygous diploid, systematic mutation set, lactoferricin amino acids 1-11, a derivative of a human cati PMID:23208710
- TRZ1: null, heterozygous diploid, systematic mutation set, MUC7 12-mer, a derivative of a human cationic antimicrobial  PMID:23208710; null, heterozygous diploid, systematic mutation set, cathelicidin KR20, a derivative of a human cationic antimicr PMID:23208710; null, heterozygous diploid, systematic mutation set, lactoferricin amino acids 1-11, a derivative of a human cati PMID:23208710
- CCH1: null, systematic mutation set, Aβ42, decreased resistance to the toxicity of Aβ42, a 42 AA aggregate prone proteolytic product of the hum PMID:32054832
- YTH1: null, heterozygous diploid, systematic mutation set, histatin 12-mer, a derivative of a human cationic antimicrob PMID:23208710
- CDC55: overexpression, systematic mutation set, α-synuclein, overexpression enhances toxicity of α-syn PMID:28131822
- SNF8: null, homozygous diploid, competitive growth, MUC7 12-mer RKSYKCLHKRCR; cationic antimicrobial peptide derived from human salivary mucin PMID:19596888; null, homozygous diploid, systematic mutation set, MUC7 12-mer, a derivative of a human cationic antimicrobial  PMID:23208710; null, homozygous diploid, systematic mutation set, cathelicidin KR20, a derivative of a human cationic antimicr PMID:23208710; 2 more
- MRPL20: null, homozygous diploid, systematic mutation set, K. lactis zymocin; complete growth inhibition on exposure to 33% zymocin PMID:19503795
- ASF1: null, homozygous diploid, systematic mutation set, K. lactis zymocin; complete growth inhibition on exposure to 33% zymocin PMID:19503795
- ENT5: null, systematic mutation set, Aβ42, decreased resistance to the toxicity of Aβ42, a 42 AA aggregate prone proteolytic product of the hum PMID:32054832
- PRP18: conditional, systematic mutation set, permissive temperature (22°C) | Aβ42, decreased resistance to the toxicity of Aβ42, a 42 AA aggregate prone proteolytic product of the hum PMID:32054832
- KIN3: overexpression, systematic mutation set, TDP-43; human RNA-binding protein that forms inclusions and aggregates in ALS disease models PMID:24336168
- LSM3: null, heterozygous diploid, systematic mutation set, histatin 12-mer, a derivative of a human cationic antimicrob PMID:23208710
- TOA1: conditional, systematic mutation set, permissive temperature (22°C) | Aβ42, decreased resistance to the toxicity of Aβ42, a 42 AA aggregate prone proteolytic product of the hum PMID:32054832
- EXO70: conditional, systematic mutation set, permissive temperature (22°C) | Aβ42, decreased resistance to the toxicity of Aβ42, a 42 AA aggregate prone proteolytic product of the hum PMID:32054832
- RRD1: null, systematic mutation set, α-synuclein, nonessential gene that, when deleted, leads to extreme sensitivity to low levels of α-syn that would PMID:28131822; null, systematic mutation set, Aβ42, decreased resistance to the toxicity of Aβ42, a 42 AA aggregate prone proteolytic product of the hum PMID:32054832
- RAD59: null, classical genetics, Pichia acaciae killer toxin (PaT) PMID:17765020
- CLN3: null, homozygous diploid, systematic mutation set, K. lactis zymocin; complete growth inhibition on exposure to 66% zymocin PMID:19503795
- HTZ1: null, homozygous diploid, systematic mutation set, K. lactis zymocin; complete growth inhibition on exposure to 66% zymocin PMID:19503795
- SEC18: repressible, systematic mutation set, TDP-43; human RNA-binding protein that forms inclusions and aggregates in ALS disease models PMID:23104007
- ROT1 (Rot1p): conditional, systematic mutation set, permissive temperature (22°C) | Aβ42, decreased resistance to the toxicity of Aβ42, a 42 AA aggregate prone proteolytic product of the hum PMID:32054832
- SAC7: null, homozygous diploid, systematic mutation set, K. lactis zymocin; complete growth inhibition on exposure to 66% zymocin PMID:19503795; null, systematic mutation set, Aβ42, decreased resistance to the toxicity of Aβ42, a 42 AA aggregate prone proteolytic product of the hum PMID:32054832
- ALG7: null, heterozygous diploid, systematic mutation set, MUC7 12-mer, a derivative of a human cationic antimicrobial  PMID:23208710
- RPF2: conditional, systematic mutation set, permissive temperature (22°C) | Aβ42, decreased resistance to the toxicity of Aβ42, a 42 AA aggregate prone proteolytic product of the hum PMID:32054832
- SSA1: null, classical genetics, Aβ42, increased resistance to Aβ42 toxicity, measured as a decrease in the percentage of dead cells or cel PMID:35373908
- STB4: repressible, systematic mutation set, TDP-43; human RNA-binding protein that forms inclusions and aggregates in ALS disease models PMID:23104007
- KGD4: overexpression, systematic mutation set, α-synuclein, overexpression enhances toxicity of α-syn PMID:28131822
- UBC4: null, classical genetics, Htt103Q; Huntingtin protein, exon1 containing 103 polyglutamine repeats PMID:19015277; null, systematic mutation set, Aβ42, decreased resistance to the toxicity of Aβ42, a 42 AA aggregate prone proteolytic product of the hum PMID:32054832
- ELO1: null, classical genetics, alpha-synuclein PMID:21264320
- SMD2: null, homozygous diploid, systematic mutation set, MUC7 12-mer, a derivative of a human cationic antimicrobial  PMID:23208710
- RAD55: null, classical genetics, Pichia acaciae killer toxin (PaT) PMID:17765020
- VMA21: null, systematic mutation set, Aβ42, decreased resistance to the toxicity of Aβ42, a 42 AA aggregate prone proteolytic product of the hum PMID:32054832
- MCK1: null, systematic mutation set, Aβ42, decreased resistance to the toxicity of Aβ42, a 42 AA aggregate prone proteolytic product of the hum PMID:32054832
- NTC20: null, systematic mutation set, Aβ42, decreased resistance to the toxicity of Aβ42, a 42 AA aggregate prone proteolytic product of the hum PMID:32054832
- RRN10: null, homozygous diploid, systematic mutation set, K. lactis zymocin; complete growth inhibition on exposure to 66% zymocin PMID:19503795
- FUB1: null, systematic mutation set, Aβ42, decreased resistance to the toxicity of Aβ42, a 42 AA aggregate prone proteolytic product of the hum PMID:32054832
- PPQ1: null, systematic mutation set, Aβ42, decreased resistance to the toxicity of Aβ42, a 42 AA aggregate prone proteolytic product of the hum PMID:32054832
- ORA1: null, systematic mutation set, alpha-synuclein PMID:14657499
- KRE1: null, systematic mutation set, Aβ42, decreased resistance to the toxicity of Aβ42, a 42 AA aggregate prone proteolytic product of the hum PMID:32054832
- ISA1: null, homozygous diploid, systematic mutation set, K. lactis zymocin; complete growth inhibition on exposure to 33% zymocin PMID:19503795
- TAO3: null, heterozygous diploid, systematic mutation set, histatin 12-mer, a derivative of a human cationic antimicrob PMID:23208710
- OST3: conditional, systematic mutation set, permissive temperature (22°C) | Aβ42, decreased resistance to the toxicity of Aβ42, a 42 AA aggregate prone proteolytic product of the hum PMID:32054832; null, systematic mutation set, Aβ42, decreased resistance to the toxicity of Aβ42, a 42 AA aggregate prone proteolytic product of the hum PMID:32054832
- THR4 (threonine synthase THR4): null, homozygous diploid, systematic mutation set, K. lactis zymocin; complete growth inhibition on exposure to 66% zymocin PMID:19503795
- VPS24: null, systematic mutation set, alpha-synuclein PMID:14657499; null, systematic mutation set, Aβ42, decreased resistance to the toxicity of Aβ42, a 42 AA aggregate prone proteolytic product of the hum PMID:32054832
- APS2: null, systematic mutation set, α-synuclein, nonessential gene that, when deleted, leads to extreme sensitivity to low levels of α-syn that would PMID:28131822
- EEB1: null, systematic mutation set, α-synuclein, nonessential gene that, when deleted, leads to extreme sensitivity to low levels of α-syn that would PMID:28131822
- IAI11: overexpression, systematic mutation set, α-synuclein, overexpression enhances toxicity of α-syn PMID:28131822
- ERP6: null, systematic mutation set, α-synuclein, nonessential gene that, when deleted, leads to extreme sensitivity to low levels of α-syn that would PMID:28131822
- SLZ1 (Slz1p): null, homozygous diploid, systematic mutation set, cathelicidin KR20, a derivative of a human cationic antimicr PMID:23208710; null, homozygous diploid, systematic mutation set, histatin 12-mer, a derivative of a human cationic antimicrob PMID:23208710
- RSC9: conditional, systematic mutation set, permissive temperature (22°C) | Aβ42, decreased resistance to the toxicity of Aβ42, a 42 AA aggregate prone proteolytic product of the hum PMID:32054832
- DAD1 (Dad1p): null, heterozygous diploid, systematic mutation set, cathelicidin KR20, a derivative of a human cationic antimicr PMID:23208710
- ERD2: conditional, systematic mutation set, permissive temperature (22°C) | Aβ42, decreased resistance to the toxicity of Aβ42, a 42 AA aggregate prone proteolytic product of the hum PMID:32054832
- HXT14: repressible, systematic mutation set, TDP-43; human RNA-binding protein that forms inclusions and aggregates in ALS disease models PMID:23104007
- NEW1: null, homozygous diploid, systematic mutation set, MUC7 12-mer, a derivative of a human cationic antimicrobial  PMID:23208710; null, homozygous diploid, systematic mutation set, lactoferricin amino acids 1-11, a derivative of a human cati PMID:23208710
- SWC3: null, systematic mutation set, Aβ42, decreased resistance to the toxicity of Aβ42, a 42 AA aggregate prone proteolytic product of the hum PMID:32054832
- CDC28: conditional, systematic mutation set, permissive temperature (22°C) | Aβ42, decreased resistance to the toxicity of Aβ42, a 42 AA aggregate prone proteolytic product of the hum PMID:32054832
- SDH5: null, systematic mutation set, α-synuclein, nonessential gene that, when deleted, leads to extreme sensitivity to low levels of α-syn that would PMID:28131822
- CDC21: conditional, systematic mutation set, permissive temperature (22°C) | Aβ42, decreased resistance to the toxicity of Aβ42, a 42 AA aggregate prone proteolytic product of the hum PMID:32054832
- PMS1: null, homozygous diploid, systematic mutation set, MUC7 12-mer, a derivative of a human cationic antimicrobial  PMID:23208710
- CBF1: null, systematic mutation set, Aβ42, decreased resistance to the toxicity of Aβ42, a 42 AA aggregate prone proteolytic product of the hum PMID:32054832
- SNL1: null, homozygous diploid, systematic mutation set, MUC7 12-mer, a derivative of a human cationic antimicrobial  PMID:23208710; null, homozygous diploid, systematic mutation set, cathelicidin KR20, a derivative of a human cationic antimicr PMID:23208710
- UBP3: null, systematic mutation set, Aβ42, decreased resistance to the toxicity of Aβ42, a 42 AA aggregate prone proteolytic product of the hum PMID:32054832
- ITC1: null, systematic mutation set, Aβ42, decreased resistance to the toxicity of Aβ42, a 42 AA aggregate prone proteolytic product of the hum PMID:32054832
- TRS65: null, systematic mutation set, Aβ42, decreased resistance to the toxicity of Aβ42, a 42 AA aggregate prone proteolytic product of the hum PMID:32054832
- YDL162C: null, systematic mutation set, α-synuclein, nonessential gene that, when deleted, leads to extreme sensitivity to low levels of α-syn that would PMID:28131822
- PRM8: null, systematic mutation set, α-synuclein, nonessential gene that, when deleted, leads to extreme sensitivity to low levels of α-syn that would PMID:28131822
- HOC1: null, systematic mutation set, Aβ42, decreased resistance to the toxicity of Aβ42, a 42 AA aggregate prone proteolytic product of the hum PMID:32054832
- YBR300C: null, systematic mutation set, alpha-synuclein PMID:14657499
- FIS1: null, homozygous diploid, systematic mutation set, MUC7 12-mer, a derivative of a human cationic antimicrobial  PMID:23208710; null, homozygous diploid, systematic mutation set, cathelicidin KR20, a derivative of a human cationic antimicr PMID:23208710; null, homozygous diploid, systematic mutation set, histatin 12-mer, a derivative of a human cationic antimicrob PMID:23208710; 1 more
- PUS9: null, systematic mutation set, Aβ42, decreased resistance to the toxicity of Aβ42, a 42 AA aggregate prone proteolytic product of the hum PMID:32054832
- BUD31: null, homozygous diploid, systematic mutation set, MUC7 12-mer, a derivative of a human cationic antimicrobial  PMID:23208710; null, homozygous diploid, systematic mutation set, cathelicidin KR20, a derivative of a human cationic antimicr PMID:23208710; null, homozygous diploid, systematic mutation set, histatin 12-mer, a derivative of a human cationic antimicrob PMID:23208710; 1 more
- PFS1: null, systematic mutation set, α-synuclein, nonessential gene that, when deleted, leads to extreme sensitivity to low levels of α-syn that would PMID:28131822
- RPN4: null, systematic mutation set, α-synuclein, nonessential gene that, when deleted, leads to extreme sensitivity to low levels of α-syn that would PMID:28131822; null, classical genetics, Aβ42, increased resistance to Aβ42 toxicity, measured as a decrease in the percentage of dead cells or cel PMID:35373908
- UFD2: null, classical genetics, Htt103Q; Huntingtin protein, exon1 containing 103 polyglutamine repeats PMID:19015277
- PKC1 (protein kinase C): conditional, systematic mutation set, permissive temperature (22°C) | Aβ42, decreased resistance to the toxicity of Aβ42, a 42 AA aggregate prone proteolytic product of the hum PMID:32054832
- CAB5: repressible, systematic mutation set, TDP-43; human RNA-binding protein that forms inclusions and aggregates in ALS disease models PMID:23104007
- UBA4: null, homozygous diploid, systematic mutation set, MUC7 12-mer, a derivative of a human cationic antimicrobial  PMID:23208710; null, systematic mutation set, α-synuclein, nonessential gene that, when deleted, leads to extreme sensitivity to low levels of α-syn that would PMID:28131822
- HFI1 (Hfi1p): null, homozygous diploid, systematic mutation set, K. lactis zymocin; complete growth inhibition on exposure to 33% zymocin PMID:19503795
- TRS120: overexpression, systematic mutation set, α-synuclein, overexpression enhances toxicity of α-syn PMID:28131822
- MSN2: null, systematic mutation set, TDP-43; human RNA-binding protein that forms inclusions and aggregates in ALS disease models PMID:23104007; null, systematic mutation set, α-synuclein, nonessential gene that, when deleted, leads to extreme sensitivity to low levels of α-syn that would PMID:28131822
